CREB1 Phosphorylation Thru NMDA Receptor-Mediated Activation Of RAS Signaling R-HSA-442742
Homo sapiens, Enrichr library Reactome 2022

Set type: genes taking part in a curated pathway
Resource: https://reactome.org/download-data

Genes (27):
- ACTN2 (actinin alpha 2)
- CALM1 (calmodulin 1)
- CAMK2A (calcium/calmodulin dependent protein kinase II alpha)
- CAMK2B (calcium/calmodulin dependent protein kinase II beta)
- CAMK2D (calcium/calmodulin dependent protein kinase II delta)
- CAMK2G (calcium/calmodulin dependent protein kinase II gamma)
- CREB1 (cAMP responsive element binding protein 1)
- DLG1 (discs large MAGUK scaffold protein 1)
- GPRIN1 (G protein regulated inducer of neurite outgrowth 1)
- GRIN2B (glutamate ionotropic receptor NMDA type subunit 2B)
- GRIN2D (glutamate ionotropic receptor NMDA type subunit 2D)
- HRAS (HRas proto-oncogene, GTPase)
- LLGL1 (LLGL scribble cell polarity complex component 1)
- LRRC7 (leucine rich repeat containing 7)
- MAPK1 (mitogen-activated protein kinase 1)
- MAPK3 (mitogen-activated protein kinase 3)
- MPP2 (MAGUK p55 scaffold protein 2)
- MPP3 (MAGUK p55 scaffold protein 3)
- NEFL (neurofilament light chain)
- NRAS (NRAS proto-oncogene, GTPase)
- PDPK1 (3-phosphoinositide dependent protein kinase 1)
- RASGRF1 (Ras protein specific guanine nucleotide releasing factor 1)
- RASGRF2 (Ras protein specific guanine nucleotide releasing factor 2)
- RPS6KA1 (ribosomal protein S6 kinase A1)
- RPS6KA2 (ribosomal protein S6 kinase A2)
- RPS6KA3 (ribosomal protein S6 kinase A3)
- RPS6KA6 (ribosomal protein S6 kinase A6)
